GO term: nucleus (part 1 of 5)
Species: Saccharomyces cerevisiae S288C
Database: Gene Ontology annotations
Description: A membrane-bounded organelle of eukaryotic cells in which chromosomes are housed and replicated. In most cells, the nucleus contains all of the cell's chromosomes except the organellar chromosomes, and is the site of RNA synthesis and processing. In some species, or in specialized cell types, RNA metabolism or DNA replication may be absent.
Identifier: GO:0005634
Synonyms: cell nucleus
Parent terms: is a intracellular membrane-bounded organelle
Child terms with annotated genes: retrotransposon nucleocapsid (2); nuclear envelope (175); nuclear microtubule (5); nuclear lumen (732); nuclear inclusion body (1); nuclear protein-containing complex (782)
Aspect: cellular component
Further genes annotated only to more specific terms: 333
Evidence codes: EXP inferred from experiment; HDA high-throughput direct assay; IBA biological aspect of ancestor; IC inferred by curator; IDA direct assay; IEA electronic annotation; IGI genetic interaction; IMP mutant phenotype; IPI physical interaction; ISA sequence alignment; ISS sequence or structural similarity; NAS non-traceable author statement; TAS traceable author statement

Genes annotated directly (1727):
- AAH1: located in, HDA PMID:14562095; IEA
- AAP1: located in, HDA PMID:14562095
- ABD1: is active in, IBA | located in, IDA PMID:22932476; IEA
- ABF1: located in, IDA PMID:15522095; IMP PMID:15522095; IEA
- ACA1: is active in, IBA | located in, IC PMID:10825197; IEA
- ACB1 (long-chain fatty acid transporter ACB1): located in, HDA PMID:14562095
- ACE2: is active in, IBA | located in, IDA PMID:15200949; IDA PMID:1730413; HDA PMID:22842922; IEA
- ACL1: is active in, IMP PMID:41909949 | located in, HDA PMID:14562095
- ACL4: located in, HDA PMID:14562095; IDA PMID:25936803; IDA PMID:26447800; IEA
- ACM1: located in, IDA PMID:18498748
- ACS2: located in, IDA PMID:16857587; IDA PMID:19618123; IEA
- ACT1 (actin): is active in, IBA | located in, IDA PMID:24034245; NAS PMID:24843044
- ADA2: is active in, IBA | located in, NAS PMID:15647753; NAS PMID:21734642; IEA
- ADE1: located in, HDA PMID:14562095
- ADE3: located in, HDA PMID:14562095; IEA
- ADE8: located in, HDA PMID:14562095
- ADF1: located in, IDA PMID:20195295; IEA
- ADH5: located in, HDA PMID:14562095
- ADH6: located in, EXP PMID:14562095; IEA
- ADI1: is active in, IBA | located in, HDA PMID:14562095; IEA
- ADO1: is active in, IBA | located in, HDA PMID:14562095
- ADR1: located in, IDA PMID:10608811; IDA PMID:27663510; IEA
- AFI1: located in, IMP PMID:14515169
- AFT1: located in, IDA PMID:11877447; IDA PMID:16911514; HDA PMID:22842922; IEA
- AHA1: located in, IDA PMID:36260391
- AHC1: located in, NAS PMID:21734642; IEA
- AHC2: located in, HDA PMID:14562095; NAS PMID:21734642; IEA
- AIF1 (Aif1p): located in, IDA PMID:15381687; IEA
- AIM20: located in, HDA PMID:22842922
- AIM7: located in, HDA PMID:14562095; IEA
- AIP1: located in, HDA PMID:11914276
- ALB1: located in, HDA PMID:14562095; IDA PMID:16651379; IEA
- ALF1: located in, HDA PMID:11914276
- ALG13: located in, HDA PMID:14690591
- ALT2: located in, HDA PMID:14562095; IEA
- AME1 (Ame1p): located in, HDA PMID:22842922; NAS PMID:32976599; IEA
- AMN1: located in, IDA PMID:12628189; EXP PMID:14562095; IEA
- AOS1: located in, HDA PMID:14562095; IDA PMID:22932476
- APA1: located in, HDA PMID:14562095; IEA
- APA2: located in, HDA PMID:14562095; IEA
- APC1: located in, HDA PMID:22842922; IEA
- APC4: located in, HDA PMID:22842922; IEA
- APC5: located in, HDA PMID:22842922; IEA
- APD1: located in, HDA PMID:14562095; IEA
- APE2: located in, HDA PMID:26928762
- APJ1: is active in, IBA | located in, HDA PMID:14562095; HDA PMID:22842922; IEA
- APM2: located in, HDA PMID:26928762
- APN1: is active in, IBA | located in, IDA PMID:7690756; IEA | part of, IDA PMID:12767225
- APN2: is active in, IBA | located in, IC PMID:10806210; IEA
- APS2 (Aps2p): located in, HDA PMID:26928762
- APT1 (adenine phosphoribosyltransferase APT1): located in, HDA PMID:14562095; IEA
- ARB1: located in, IDA PMID:16260602; IEA
- ARG80: is active in, IBA | located in, NAS PMID:10632874; HDA PMID:26928762; IDA PMID:3311884; IEA
- ARG81 (Arg81p): located in, NAS PMID:10632874; IDA PMID:3311884; IEA
- ARG82: is active in, IBA | located in, NAS PMID:10632874; IDA PMID:10720331; EXP PMID:16123124; IDA PMID:3311884; 1 more
- ARI1: located in, HDA PMID:14562095; IEA
- ARN1: located in, HDA PMID:22842922
- ARO3: located in, HDA PMID:14562095
- ARO4: located in, HDA PMID:14562095; HDA PMID:22842922
- ARO7: located in, IDA PMID:12455686; HDA PMID:14562095
- ARO80: is active in, IBA | located in, HDA PMID:14562095; IDA PMID:23651256; IEA
- ARO9: located in, HDA PMID:14562095
- ARP4: located in, IDA PMID:10911987; IDA PMID:11011149; IDA PMID:24034245; NAS PMID:24843044; 1 more
- ARP5: is active in, IDA PMID:10923024; IDA PMID:11011149 | located in, IDA PMID:10923024; IDA PMID:11011149; IDA PMID:24034245; IEA
- ARP7: located in, IDA PMID:11011149; IEA
- ARP8: located in, IDA PMID:11011149; IDA PMID:24034245; IEA
- ARP9: is active in, IBA | located in, IDA PMID:11011149; IEA
- ARR1: located in, IDA PMID:14978214; IDA PMID:15147884; EXP PMID:31772124; IEA
- ARX1: located in, IDA PMID:16648468; IEA
- ASF1: is active in, IBA | located in, IDA PMID:11404324; EXP PMID:16020781; IDA PMID:22932476; IDA PMID:27222517; 1 more
- ASF2 (Asf2p): located in, HDA PMID:14562095; IDA PMID:15282802
- ASG1: is active in, IBA | located in, HDA PMID:14562095; IEA
- ASH1: located in, IDA PMID:8625408; IDA PMID:8625409; IDA PMID:9566907; IEA
- ASK1 (Ask1p): located in, EXP PMID:14562095; EXP PMID:25236177; IEA
- ASR1: located in, IDA PMID:15117954; IEA
- ATC1: located in, IDA PMID:10102375; HDA PMID:22842922; IEA
- ATG16: located in, HDA PMID:22842922
- ATG17: located in, HDA PMID:26928762
- ATG29: located in, HDA PMID:22842922
- ATG4 (cysteine protease ATG4): located in, EXP PMID:14562095; IDA PMID:22240591; IEA
- ATG5 (Atg5p): located in, HDA PMID:26928762
- AVO2: located in, HDA PMID:26928762
- AZF1 (Azf1p): is active in, IBA | located in, IDA PMID:16467472; IDA PMID:22932476; EXP PMID:34019539; IDA PMID:9799362; 1 more
- BAS1: is active in, IBA | located in, IDA PMID:9705508; IEA
- BAT2: located in, HDA PMID:14562095
- BCD1: is active in, IBA | located in, HDA PMID:14562095; HDA PMID:14690591; IEA
- BCK2: located in, HDA PMID:14562095
- BCL1: located in, HDA PMID:14562095; HDA PMID:22842922; IDA PMID:22932476
- BCP1: is active in, HDA PMID:14562095; IBA | located in, EXP PMID:12912920; HDA PMID:14562095; IEA
- BCY1: is active in, IBA | located in, IDA PMID:11134339; HDA PMID:11914276; IDA PMID:18417610; HDA PMID:22842922; 2 more
- BDH2: located in, HDA PMID:14562095; IEA
- BEM4: located in, HDA PMID:14562095; IEA
- BIR1: located in, IDA PMID:16608876
- BLM10: is active in, IBA | located in, IDA PMID:12973301; IDA PMID:15778719; IDA PMID:22908043; IEA
- BMH1: located in, IDA PMID:12167636; HDA PMID:22842922; IDA PMID:25409301
- BMH2: located in, IDA PMID:12167636; HDA PMID:22842922; IDA PMID:25409301; IEA
- BMS1: located in, IDA PMID:10684247; IEA
- BMT5: located in, HDA PMID:14562095
- BMT6: located in, EXP PMID:24335083; IEA
- BNA5: located in, HDA PMID:14562095; IEA
- BNA6: located in, HDA PMID:14562095; IEA
- BOL2: is active in, IBA | located in, HDA PMID:14562095; NAS PMID:32910989; IEA
- BOP3: located in, HDA PMID:14562095; IEA
- BPL1: located in, HDA PMID:14562095
- BRE1: is active in, IDA PMID:32214243; IBA | located in, IEA
- BRE2: located in, NAS PMID:11742990; IEA
- BRN1: located in, IDA PMID:10749931; IEA
- BRR2: located in, NAS PMID:11720284; HDA PMID:22842922; IEA
- BTN2: located in, IDA PMID:22718905
- BUB1 (protein kinase BUB1): is active in, IBA | located in, EXP PMID:12769845; IDA PMID:24066227; IDA PMID:7969164; IEA
- BUB3: located in, IDA PMID:24066227; IEA
- BUD13: located in, IDA PMID:11452010; EXP PMID:14562095; NAS PMID:16618970; IEA
- BUD14: is active in, HDA PMID:22842922 | located in, HDA PMID:22842922
- BUD17: located in, HDA PMID:14562095; IEA
- BUD20: located in, IDA PMID:11452010; EXP PMID:23045392; IDA PMID:23212245; IEA
- BUD22: located in, IDA PMID:11452010; IEA
- BUD23: located in, HDA PMID:14562095; IEA
- BUD31: located in, HDA PMID:14562095; IEA
- BUD32: is active in, IBA | located in, IDA PMID:14519092; HDA PMID:14562095; IEA
- BUR2: is active in, IBA | located in, HDA PMID:14562095; IEA
- BUR6: is active in, IBA | located in, NAS PMID:11283253; IEA
- BYE1: is active in, IBA | located in, IC PMID:14704159; IEA
- CAB1: is active in, IBA | located in, HDA PMID:14690591; IEA
- CAB2 (phosphopantothenate--cysteine ligase CAB2): is active in, IBA | located in, HDA PMID:14690591; IEA
- CAB4: located in, HDA PMID:14690591; IEA
- CAB5 (putative dephospho-CoA kinase): located in, EXP PMID:14690591; IEA
- CAC2: is active in, IBA | located in, IDA PMID:22932476; IEA
- CAD1: located in, IDA PMID:15341652; IDA PMID:17187783; IEA
- CAJ1: located in, HDA PMID:14562095
- CAM1 (translation elongation factor EF1B gamma): is active in, IBA | located in, IDA PMID:12824466; IEA
- CAR1: located in, HDA PMID:14562095
- CAR2 (ornithine-oxo-acid transaminase): located in, HDA PMID:14562095
- CAT8: is active in, IBA | located in, HDA PMID:22842922; IEA
- CBC2: is active in, IBA | located in, IDA PMID:10733586; IEA
- CBF1: is active in, IBA | located in, HDA PMID:11914276; EXP PMID:14562095; IEA
- CBF2: located in, HDA PMID:22842922; IEA
- CBK1: located in, IDA PMID:11747810; IDA PMID:12196508
- CBR1 (cytochrome-b5 reductase): located in, HDA PMID:26928762
- CCA1: located in, EXP PMID:8175766; IEA
- CCS1: located in, IDA PMID:18977757
- CDC14: located in, HDA PMID:11914276; IDA PMID:26090959
- CDC16: located in, IDA PMID:22932476; IEA
- CDC20: located in, HDA PMID:22842922; IEA
- CDC24: is active in, IBA | located in, IDA PMID:10655592; HDA PMID:22842922
- CDC25: located in, IDA PMID:18930081
- CDC26: located in, IDA PMID:22932476; IEA
- CDC28: is active in, IBA | located in, IDA PMID:14685274
- CDC33: located in, IDA PMID:8119957; IEA
- CDC34: located in, IDA PMID:11080155; IDA PMID:8164658; IEA
- CDC36: located in, IDA PMID:7926748; IEA
- CDC39: located in, IDA PMID:7926748; IEA
- CDC4: located in, IDA PMID:11080155; IEA
- CDC45: located in, NAS PMID:25313033; IDA PMID:8901577; IEA
- CDC48 (AAA family ATPase CDC48): is active in, IBA | located in, HDA PMID:26928762; IDA PMID:9436996; IEA
- CDC5: is active in, IBA | located in, IDA PMID:9819423
- CDC55: is active in, IMP PMID:23886942 | located in, IDA PMID:12388751
- CDC6: is active in, HDA PMID:22842922; IBA | located in, HDA PMID:22842922; IEA
- CDC7: is active in, IBA | located in, IDA PMID:19013276; IDA PMID:2023904
- CDC73: located in, IDA PMID:15643076
- CDC8: is active in, IBA | located in, IDA PMID:6094555
- CDC9: is active in, IBA | located in, IDA PMID:10531002; IEA
- CDD1: located in, IDA PMID:11292850; HDA PMID:14562095
- CDH1: located in, IDA PMID:12456658; IEA
- CEG1: located in, IPI with CET1 PMID:9832501; IEA
- CFF1: located in, HDA PMID:14562095
- CFT1: is active in, IBA | located in, NAS PMID:12819204; HDA PMID:22842922; IEA
- CFT2: located in, NAS PMID:12819204; IEA
- CGR1: located in, HDA PMID:22842922
- CHA4: located in, IC; IEA
- CHD1: is active in, IBA | located in, EXP PMID:12504018; NAS PMID:15647753; EXP PMID:25395991; IEA
- CHK1: is active in, IBA | located in, IPI with PDS1 PMID:11390356; IEA
- CHL1: is active in, IBA | located in, EXP PMID:10931920; IEA
- CHL4: located in, EXP PMID:12589047; NAS PMID:32976599; IEA
- CHZ1 (Chz1p): is active in, HDA PMID:14562095; IDA PMID:17289584 | located in, IEA
- CIA1: located in, HDA PMID:14690591; IDA PMID:16314508; IEA
- CIA2: located in, HDA PMID:14690591
- CIK1: located in, EXP PMID:11729143; HDA PMID:26928762; IEA
- CIN5: located in, IDA PMID:11179441; IDA PMID:19029946; IEA
- CIP1: located in, HDA PMID:14562095; EXP PMID:28676626; IEA
- CKS1: is active in, IBA | located in, HDA PMID:14562095
- CLA4 (serine/threonine protein kinase CLA4): located in, IMP PMID:19793923; IEA
- CLB1: is active in, IBA | located in, IDA PMID:12972503; HDA PMID:14562095; IDA PMID:24223874
- CLB2: is active in, IBA | located in, IDA PMID:11171327; IDA PMID:12972503
- CLB3: is active in, IBA | located in, IDA PMID:12972503; HDA PMID:14562095; HDA PMID:22842922
- CLB4: is active in, IBA | located in, IDA PMID:12972503; HDA PMID:14562095
- CLB5: is active in, IBA | located in, IDA PMID:10848575
- CLN1: is active in, IBA | located in, IDA PMID:11080155
- CLN2: is active in, IBA | located in, IDA PMID:10611233; IDA PMID:11080155; IDA PMID:11792824
- CLN3: is active in, IBA | located in, IDA PMID:10611233; IDA PMID:11509671; IMP PMID:11509671; IDA PMID:11792824
- CMC2: located in, HDA PMID:14562095
- CMG1: located in, HDA PMID:14562095; IEA
- CMR1: is active in, IBA | located in, HDA PMID:14562095; HDA PMID:22842922; IEA
- CMS1: located in, HDA PMID:14562095; HDA PMID:22842922; IEA
- CNN1: located in, HDA PMID:14562095; NAS PMID:32976599; IEA
- COA4: located in, HDA PMID:14562095
- COA6: located in, HDA PMID:14562095; IEA
- COS4: located in, HDA PMID:22842922
- CPR1: is active in, IBA | located in, IDA PMID:11711434; IDA PMID:15643056; IEA
- CRF1: located in, IDA PMID:15620355; IEA
- CRM1: is active in, IBA | located in, IDA PMID:9891088; IEA
- CRP1: is active in, IBA | located in, IC PMID:12419258
- CRZ1: is active in, IBA | located in, IDA PMID:10197980; IEA
- CSE2: located in, IDA PMID:22932476; IDA PMID:24882805; IEA
- CSE4 (centromeric DNA-binding histone H3-like protein CSE4): is active in, IBA | located in, EXP PMID:14581449; IEA
- CSI1: located in, NAS PMID:12446563; IEA
- CSL4: located in, IDA PMID:10465791; IDA PMID:11027292
- CSM2: located in, HDA PMID:14562095; IEA
- CSM3: located in, HDA PMID:14562095; IDA PMID:16418273; HDA PMID:22842922; IEA
- CSN9: located in, NAS PMID:12446563; IEA
- CSR2: located in, IDA PMID:12444972; IEA
- CST6: is active in, IBA | located in, IDA PMID:22932476; IEA
- CTF19: located in, IDA PMID:10189365; EXP PMID:29046335; NAS PMID:32976599; IEA
- CTF3: located in, NAS PMID:32976599; IEA
- CTF4: located in, HDA PMID:22842922; IEA
- CTH1: located in, IC PMID:15652485
- CTI6: located in, NAS PMID:22177115; IEA
- CTK1: is active in, IBA | located in, IDA PMID:9110987
- CTK2 (Ctk2p): is active in, IBA | located in, IDA PMID:22932476
- CTL1: is active in, IBA | located in, IDA PMID:10219091; IEA
- CTR1: located in, HDA PMID:22842922
- CTR86: located in, HDA PMID:22842922
- CTR9: located in, IDA PMID:10219085; IDA PMID:10684247; IDA PMID:15643076; IEA
- CUB1: located in, HDA PMID:14562095; IEA
- CUL3 (cullin CUL3): is active in, IBA | located in, HDA PMID:14562095
- CUP2: is active in, IBA | located in, IDA PMID:2651899; IEA
- CUP9 (Cup9p): is active in, IBA | located in, IC PMID:9427760; IEA
- CUR1 (Cur1p): located in, IDA PMID:18833194; IDA PMID:22718905; IEA
- CUS1: located in, NAS PMID:16618970; IEA
- CUS2: located in, NAS PMID:16618970
- CUZ1: located in, HDA PMID:14562095; IEA
- CWC24: located in, IDA PMID:17974558; IEA
- CWC25: located in, EXP PMID:14690591; IEA
- CYB2: located in, HDA PMID:26928762
- CYC8: located in, IDA PMID:1739976; IDA PMID:7705659; IEA
- CYK3: located in, HDA PMID:22842922
- CYS3: located in, HDA PMID:22842922
- DAD1: located in, EXP PMID:14562095; EXP PMID:25236177; IEA
- DAD2: located in, EXP PMID:14562095; IEA
- DAD3: located in, EXP PMID:14562095; IEA
- DAL80: is active in, IBA | located in, IDA PMID:11443099; IEA
- DAL81: is active in, IBA | located in, IC PMID:21515579; IEA
- DAL82: located in, IDA PMID:10702289
- DAM1: located in, EXP PMID:11698664; EXP PMID:21256019; EXP PMID:9817759; IEA
- DAS2 (putative uridine kinase DAS2): located in, HDA PMID:14562095; IEA
- DAT1: located in, HDA PMID:14562095; IDA PMID:22932476
- DBF4: located in, IDA PMID:19013276; HDA PMID:22842922
- DBP2: is active in, IBA | located in, HDA PMID:14562095; IDA PMID:22679025; IEA
- DBP5: is active in, IBA | located in, IDA PMID:15280434
- DBP6: is active in, IBA | located in, NAS PMID:17145778
- DBR1: is active in, IBA | located in, IC PMID:1850323; IEA
- DCP1: located in, IDA PMID:23706738
- DCP2: located in, HDA PMID:11914276; IDA PMID:23706738
- DCS1: is active in, IBA | located in, HDA PMID:14562095
- DDC1 (Ddc1p): located in, NAS PMID:12604797; HDA PMID:22842922; IEA
- DDP1: is active in, IBA | located in, HDA PMID:14562095; IEA
- DED1: is active in, IBA | located in, IDA PMID:25013175
- DEF1: is active in, IMP PMID:11859374 | located in, IMP PMID:11859374; EXP PMID:15863512; IDA (exists during DNA damage response) PMID:23993092; IEA
- DEG1: is active in, IBA | located in, IDA PMID:9430663; IEA
- DEP1: located in, NAS PMID:22177115; IDA PMID:36283334; IEA
- DET1: located in, HDA PMID:14562095; IEA
- DIA2: located in, IDA PMID:19858292; IEA
- DIB1: located in, NAS PMID:11720284; IEA
- DIG1: located in, IDA PMID:8918885; IDA PMID:9094309; IEA
- DIG2: located in, IDA PMID:9094309; IEA
- DIS3: located in, IDA PMID:10465791; HDA PMID:22842922
- DLS1: is active in, IBA | located in, HDA PMID:14562095; IEA
- DMC1: located in, HDA PMID:24390141; IDA PMID:7528104; IEA
- DNA2 (bifunctional ATP-dependent DNA helicase/ssDNA endodeoxyribonuclease DNA2): located in, IDA PMID:19520826; IDA PMID:21841787; HDA PMID:22842922; IEA
- DNL4: located in, IDA PMID:15342630; IEA
- DOA1: is active in, IBA | located in, HDA PMID:14562095; EXP PMID:18508771; HDA PMID:22842922; IDA PMID:27044889; 1 more
- DOG2: located in, HDA PMID:14562095
- DOT1: is active in, IBA | located in, IDA PMID:11029058; IEA
- DOT5: located in, IDA PMID:10681558; IDA PMID:2408019; IEA
- DOT6: located in, HDA PMID:14562095; HDA PMID:22842922; IEA
- DPB11: located in, HDA PMID:22842922; IEA
- DPB2: located in, IDA PMID:15282802; NAS PMID:25313033; IEA
- DPB3: is active in, IBA | located in, NAS PMID:25313033; IEA
- DPB4: located in, NAS PMID:25313033; IEA
- DPS1: located in, IDA PMID:16113655
- DRN1: located in, HDA PMID:14562095; IDA PMID:22932476; IEA
- DSE3 (Dse3p): located in, HDA PMID:22842922
- DSK2: located in, IC PMID:8070654; IEA
- DSL1: located in, IDA PMID:15942868
- DSN1: located in, IDA PMID:20723757; IEA
- DST1 (transcription elongation factor DST1): is active in, IBA | located in, IDA PMID:9334234; IEA
- DUG2: located in, HDA PMID:14562095; IEA
- DUN1: is active in, IBA | located in, HDA PMID:14562095; IEA
- DUO1: located in, EXP PMID:14562095; EXP PMID:9817759; IEA
- DUS1: located in, HDA PMID:14562095
- DUS3: located in, HDA PMID:14562095; HDA PMID:22842922; IEA
- DUT1: located in, HDA PMID:14562095
- EAF1: located in, NAS PMID:24843044; IEA
- EAF3: located in, IDA PMID:24843044; NAS PMID:24843044; NAS PMID:9512514; IEA
- EAF5: located in, HDA PMID:14562095; IDA PMID:22932476; IDA PMID:24843044; NAS PMID:24843044; 1 more
- EAF6 (Eaf6p): located in, HDA PMID:14562095; NAS PMID:17157260; NAS PMID:24843044; IEA
- EAF7: located in, HDA PMID:14562095; IDA PMID:24843044; NAS PMID:24843044; IEA
- ECM1: located in, IDA PMID:11583615; HDA PMID:14562095; IEA
- ECM11: located in, IDA PMID:11678331; IEA
- ECM15 (Ecm15p): located in, HDA PMID:14562095; IEA
- ECM2 (Pre-mRNA-splicing factor ECM2): is active in, HDA PMID:14562095 | located in, HDA PMID:14562095; IEA
- ECM29: is active in, IBA | located in, HDA PMID:14562095; IDA PMID:20620957; HDA PMID:22842922; HDA PMID:26928762; 1 more
- ECM5: is active in, IBA | located in, HDA PMID:14562095; HDA PMID:22842922; NAS PMID:23878396; IEA
- ECO1: is active in, IBA | located in, HDA PMID:22842922; IEA
- ECT1: located in, HDA PMID:14562095; IEA
- EDC1: located in, IDA PMID:19682251
- EDC2: located in, HDA PMID:14562095; IDA PMID:19682251; HDA PMID:22842922; IEA
- EDC3: located in, IDA PMID:23706738
- ELA1: located in, HDA PMID:22842922; IEA
- ELF1: located in, HDA PMID:14562095; IDA PMID:19159085; IEA
- ELG1: is active in, IBA | located in, HDA PMID:14562095; IPI PMID:23499004; IEA
- ELP2: located in, IDA PMID:12139626; IEA
- ELP3: is active in, IBA | located in, EXP PMID:10024884; IDA PMID:12139626; IEA
- ELP6: located in, EXP PMID:10024884; IEA
- EMC2: located in, HDA PMID:26928762
- EMG1: located in, IDA PMID:11694595; IDA PMID:11935223
- EMW1: located in, HDA PMID:14562095; HDA PMID:14690591; IDA PMID:21273246; IEA
- ENP1 (snoRNA-binding rRNA-processing protein ENP1): located in, IDA PMID:9034325
- ENV11: is active in, IBA | located in, HDA PMID:14562095; IEA
- EPL1: located in, NAS PMID:24843044; IEA
- ERB1: located in, HDA PMID:14562095; IEA
- ERG10: located in, HDA PMID:14562095
- ERG12: located in, HDA PMID:14562095
- ERG13: located in, HDA PMID:14562095
- ERG8: located in, HDA PMID:14562095
- ERT1: is active in, IBA | located in, HDA PMID:14562095; IEA
- ESA1 (NuA4 histone acetyltransferase complex catalytic subunit ESA1): is active in, IBA | located in, NAS PMID:24843044
- ESC2: located in, IDA PMID:11090616; IEA
- ESC8: located in, IPI with GAL11 PMID:12399377; IEA
- ESF1: located in, HDA PMID:14562095; IEA
- ESL2 (Esl2p): located in, HDA PMID:14562095; IEA
- ESP1: is active in, IBA | located in, IDA PMID:11149918; IDA PMID:12123570; HDA PMID:22842922; IEA
- ESS1 (peptidylprolyl isomerase ESS1): is active in, IBA | located in, IC PMID:10531363; IC PMID:10899126; IC PMID:14704159; IEA
- EST1: located in, IDA PMID:12101098; IEA
- EST2: located in, IDA PMID:12101098; IEA
- EST3: located in, IDA PMID:12101098; IEA
- ETT1: is active in, IBA | located in, IDA PMID:10684247; HDA PMID:14562095; IDA PMID:26359986; IEA
- EUC1: located in, HDA PMID:14562095; HDA PMID:22842922
- EXO1: located in, HDA PMID:22842922; IEA
- FAF1: located in, HDA PMID:14562095
- FAP7: is active in, IBA | located in, IDA PMID:10692169; EXP PMID:14562095; IEA
- FAR1: located in, HDA PMID:22842922; IDA PMID:9822386
- FCF2 (Fcf2p): located in, HDA PMID:14690591
- FCP1: located in, IDA PMID:22932476; IEA
- FCY1: located in, HDA PMID:14562095; IEA
- FDO1: located in, HDA PMID:11914276; HDA PMID:14562095
- FHL1: is active in, IBA | located in, IDA PMID:15466158; IEA
- FIN1: located in, IDA PMID:11929974; IDA PMID:17173039; IEA
- FIP1: located in, NAS PMID:12819204; IEA
- FKH1: is active in, IBA | located in, IDA PMID:10747051; IDA PMID:20847055; IDA PMID:22932476; IEA
- FKH2: is active in, IBA | located in, IDA PMID:10899128; IDA PMID:20847055; IDA PMID:22932476; IEA
- FLO8 (pseudo): located in, HDA PMID:11914276; IDA PMID:12024012; IDA PMID:8913742; IEA
- FLR1: located in, HDA PMID:22842922
- FOL2: located in, HDA PMID:14562095; IDA PMID:31323700
- FPR1: located in, HDA PMID:14562095
- FPR2: located in, HDA PMID:22842922
- FPR3: located in, IDA PMID:26359986; IEA
- FPR4: located in, IDA PMID:14981505; IDA PMID:9371805; IEA
- FPT1: is active in, HDA PMID:14562095 | located in, HDA PMID:14562095
- FPY1: located in, HDA PMID:14562095; IEA
- FRM2: located in, HDA PMID:14562095; IEA
- FSH1 (putative serine hydrolase): is active in, IBA | located in, HDA PMID:14562095; IEA
- FUM1: is active in, IDA PMID:20231875 | located in, IDA PMID:20231875; IEA
- FUN30: is active in, IBA | located in, HDA PMID:14562095; HDA PMID:22842922; IEA
- FUS2: located in, IDA PMID:18474625; HDA PMID:26928762
- FUS3: is active in, IBA | located in, IDA PMID:10233162; IDA PMID:18417610; IEA
- FYV1: located in, HDA PMID:14562095
- FYV10: is active in, IBA | located in, HDA PMID:14562095; IEA
- FYV6: located in, HDA PMID:14562095; IEA
- FYV7: located in, HDA PMID:14562095
- FZF1: is active in, IBA | located in, IC PMID:10234785; IEA
- GAL11: located in, IDA PMID:24882805; IEA
- GAL3: located in, IDA PMID:18952899
- GAL4: is active in, IBA | located in, IDA PMID:18952899; IDA PMID:6091123; IEA
- GAL80: is active in, IBA | located in, IDA PMID:10866670; IDA PMID:18952899
- GAL83: is active in, IBA | located in, IDA PMID:11331606; IDA PMID:17237508; IEA
- GAT1: is active in, IBA | located in, IDA PMID:10799523; IPI with GZF3 PMID:19380492; IEA
- GAT4: located in, HDA PMID:24390141
- GBP2: is active in, IBA | located in, IDA PMID:12634846; EXP PMID:14676199; IDA PMID:22932476; EXP PMID:24452287; 2 more
- GCD10: is active in, IBA | located in, IDA PMID:10330157; IDA PMID:9851972; IEA
- GCD14: is active in, IBA | located in, IDA PMID:10330157; IDA PMID:9851972; IEA
- GCG1: located in, HDA PMID:14562095; IEA
- GCN4 (amino acid starvation-responsive transcription factor GCN4): located in, IDA PMID:12455686; IDA PMID:14648200; IEA
- GCN5: located in, NAS PMID:15647753; NAS PMID:21734642; IDA PMID:22932476; IEA
- GCR1: located in, NAS PMID:11333224; NAS PMID:8508768; IEA
- GCR2: located in, NAS PMID:11333224; IDA PMID:15817685; IEA
- GCY1: located in, HDA PMID:14562095
- GDH1: located in, IDA PMID:4126
- GDH3: located in, IDA PMID:4126
- GDS1: is active in, IDA PMID:34694912 | located in, HDA PMID:14562095
- GIC1: located in, HDA PMID:22842922
- GID7 (glucose-induced degradation complex subunit GID7): located in, HDA PMID:14562095; IEA
- GID8: is active in, IBA | located in, HDA PMID:14562095; IEA
- GIS1: is active in, IBA | located in, HDA PMID:14562095; IDA PMID:15661010; IDA PMID:22932476; HDA PMID:24390141; 1 more
- GIS3: located in, HDA PMID:14562095; IEA
- GLC7: is active in, IBA | located in, IDA PMID:11801737; NAS PMID:12819204; IDA PMID:17142459; IDA PMID:23418575; 1 more
- GLC8: located in, HDA PMID:14562095
- GLN1: located in, HDA PMID:22842922
- GLN3 (nitrogen-responsive transcriptional regulator GLN3): is active in, IBA | located in, IDA PMID:10604478; IDA PMID:27293098; IEA
- GLO1: located in, HDA PMID:14562095
- GLR1: located in, HDA PMID:14562095; IDA PMID:23613772; IEA
- GNA1: located in, HDA PMID:14562095
- GOR1: located in, HDA PMID:14562095; IEA
- GPD1: is active in, IBA | located in, IDA PMID:20026609
- GPP1: located in, HDA PMID:14562095; IEA
- GPP2: located in, HDA PMID:14562095; IEA
- GPX2: located in, HDA PMID:14562095; IEA
- GRC3: is active in, IBA | located in, NAS PMID:26638174
- GRE2: located in, IDA PMID:12206772; IEA
- GRE3: located in, HDA PMID:14562095; IEA
- GRR1: located in, IDA PMID:11080155
- GRX1: is active in, IBA | located in, HDA PMID:14562095; IEA
- GRX2: is active in, IBA | located in, HDA PMID:26928762
- GRX3: is active in, IBA | located in, IDA PMID:15456753; NAS PMID:32910989
- GRX4 (monothiol glutaredoxin GRX4): is active in, IBA | located in, IDA PMID:14519092; NAS PMID:32910989
- GRX7: located in, NAS PMID:32910989
